# ZNF670 (zinc finger protein 670)

Organism: Homo sapiens
Source: ChEA3 tissue library, all tissues
Content: genes co-expressed with the factor in samples of this tissue

Co-expressed genes (300):
SRP9, PTBP2, NAE1, CCDC138, SNRPE, H2AZ1, UBE2N, EIF4E, MORF4L1, CXADR, PSMA3, SUMO1, NUP54, LDHB, AASS, BAG4, VBP1, WDHD1, CCNG1, ENAH, PTGES3, BZW1, RAN, ZNF121, STRAP,
SKIL, MSH2, NR6A1, DCP2, DNAJA2, WNK3, LSM12, NPM1, TMTC3, IDH1, SUV39H2, CCDC160, HNRNPH1, FKBP3, GTF2E1, RP11-242D8.2, ZFAND6, L1TD1, PAICS, TSN, MAD2L1, CCNC, HMGB1, SRSF3, ZNF195,
TTK, KPNA2, RO60, ZNF732, PRDX3, HAT1, SSB, AK4, RBBP4, SET, CCT8, USP44, CSE1L, CRIPTO, ILF2, TFAM, ZFP42, GLMN, SINHCAF, NUDT15, CDC7, DCAF13, XRCC5, UBE2D3, TSPAN6,
MOB4, ZNF649, PSAT1, ZNF714, SLC39A10, UBE2V2, PSMA2, BTF3L4, TCEAL8, PPIL4, ABCE1, PCDHB2, CBX5P1, HELLS, TERF1, TRIM59, GPBP1, PAFAH1B2, BCAT1, HDAC2, PPAT, PSMC6, ZNF286A, SKP1, SMARCE1,
HNRNPA1, BIRC5, ZNF614, CDC123, CBX5, TLK1, NEDD1, AC022182.2, ZNF695, GMNN, YWHAQ, TMX1, EIF2S3, PARPBP, WTAP, ACAT2, SRSF6, ANP32E, NAA15, PFN2, FGF13, PSMD11, TMEM33, CALM2, RP11-277E18.2,
SUGT1, TAF9, ZMYM1, TET1, MRPL42, UBE2G1, NANOG, ZNF93, POLR3G, BCAS2, VTA1, TMEM167A, ZNF281, ELOVL6, DEPDC1B, OSTC, SMN2, HIBCH, EIF4EP2, RP11-240B13.2, SAAL1, HMGB3, CCNB1, ADH5, WSB1,
GINS1, FAM171B, SUMO2, PSMB5, CCNE2, MAPK6, MAPK1IP1L, SOX11, CPSF3, CRIPTO3, C6orf62, NUP35, NFYB, PSMD14, NR2C1, DNAJA1, TPGS2, C2orf69, HSPE1-MOB4, AK6, SRSF10, AP3S1, TIMCC, FZD3, SLC16A1,
YTHDF2, GPN3, SPCS2, THAP9, EEF1E1, BNIP3P17, FBXL13, ORC3, ZNF644, ZNF876P, FNBP1L, HAUS1, CCDC90B, PRPF40A, NANOGP8, BARD1, VRK1, SAR1A, SLC30A9, SNRPN, EIF2S1, MORF4L2, ZNF300, TAF9B, DPYSL2,
ZNF701, CCNB2, MRPL47, TRMT10C, CCT6A, KIF23, TMEM41B, CHEK2, SKA2, DCPH1, MMADHC, SRP19, CNN3, CCNJ, G3BP1, ZNF721, MTATP6P15, ABHD12B, SNX7, TIA1, WASF1, HNRNPC, C18orf54, CASP2, GOLM2P1,
MTF2, RCHY1, MARCKS, BEND3, MARCHF6, VPS26A, PLRG1, ERCC6L, RGPD1, CES5A, UGP2, CDK7, HNRNPR, ZNF146, C11orf58, WDR43, FAM117B, USP45, COX11, ARMH4, TOMM5, PNRC2, DENR, RFC3, ZCCHC10,
CHORDC1, DDX20, ZWILCH, NLGN4X, PSMA4, G2E3, ZNF730, LYPLA1, GLRX3, ZNF682, PDHB, KIF20B, TEX10, TADA1, DCLRE1C, SUCLA2, MTCO3P15, MIS18A, SKA3, RARS1, UBE2E3, TBL1XR1, ADNP, SLX4IP, DDIAS,
ETNK1, ANKRD18CP, VDAC2, RAB18, SMIM15, CD24, TMEM209, NKX1-2, ACTL6A, DLD, CIP2A, MRPL44, MRPL39, PSPHP1, ORC1, GGCT, LRR1, CNBP, ANKRD10, MOSPD1, HMGN3, HDX, DNTTIP2, SRSF7, DYNC1LI1
